Organism: Homo sapiens
Source: Human Phenotype Ontology gene annotations (part 2 of 2)

Genes with this phenotype in their diseases, continued:
- CEP290: Bardet-Biedl syndrome (ORPHA:110, occasional)
- FDFT1: squalene synthase deficiency (OMIM:618156, 2/3)
- KMT2B: intellectual developmental disorder, autosomal dominant 68 (OMIM:619934, 1/9)
- MKS1: Bardet-Biedl syndrome (ORPHA:110, occasional)
- RMP64: anauxetic dysplasia 3 (OMIM:618853, 1/1)
- FRMPD4: intellectual developmental disorder, X-linked 104 (OMIM:300983, 2/8)
- POLR1A: acrofacial dysostosis Cincinnati type (OMIM:616462, 1/3)
- MKKS: Bardet-Biedl syndrome (ORPHA:110, occasional)
- CBL: CBL-related disorder (OMIM:613563, 1/3)
- PMM2: PMM2-CDG (ORPHA:79318, frequent)
- CHD8: intellectual developmental disorder with autism and macrocephaly (OMIM:615032, 1/10)
- BCL11A: 2p15p16.1 microdeletion syndrome (ORPHA:261349, frequent); Dias-Logan syndrome (OMIM:617101, 2/9)
- BLM: Bloom syndrome (ORPHA:125, frequent)
- TRIO: intellectual developmental disorder, autosomal dominant 44, with microcephaly (OMIM:617061, 2/14)
- PIEZO2: Marden-Walker syndrome (ORPHA:2461, very frequent)
- BBS9: Bardet-Biedl syndrome (ORPHA:110, occasional)
- GTF2E2: Trichothiodystrophy (ORPHA:33364, occasional)
- CPAP: Seckel syndrome 4 (OMIM:613676, 2/2)
- SUZ12: Weaver syndrome (ORPHA:3447, very frequent)
- HCCS: Microphthalmia with linear skin defects syndrome (ORPHA:2556, frequent)
- MED16 (mediator complex subunit 16): Guillouet-Gordon syndrome (OMIM:621220, 1/1)
- ERCC3: Trichothiodystrophy (ORPHA:33364, occasional)
- HPDL (4-hydroxyphenylpyruvate dioxygenase like): neurodevelopmental disorder with progressive spasticity and brain white matter abnormalities (OMIM:619026, 1/12)
- ZFX: intellectual developmental disorder, X-linked, syndromic 37 (OMIM:301118, 1/18)
- ODC1: Global developmental delay-alopecia-macrocephaly-facial dysmorphism-structural brain anomalies syndrome (ORPHA:544488, occasional)
- ORC4 (origin recognition complex subunit 4): Ear-patella-short stature syndrome (ORPHA:2554, very frequent)
- NUP188: sandestig-stefanova syndrome (OMIM:618804, 2/2)
- ASXL1: Bohring-Opitz syndrome (ORPHA:97297, occasional); Bohring-Opitz syndrome (OMIM:605039)
- BBS5: Bardet-Biedl syndrome (ORPHA:110, occasional)
- WNT5A: Autosomal dominant Robinow syndrome (ORPHA:3107, frequent); autosomal dominant Robinow syndrome 1 (OMIM:180700)
- WDR11: intellectual developmental disorder, autosomal recessive 78 (OMIM:620237, 1/6)
- FAT4: Hennekam syndrome (ORPHA:2136, occasional)
- DSTYK: hereditary spastic paraplegia 23 (OMIM:270750, 2/4)
- ACTA1: congenital myopathy 2a, typical, autosomal dominant (OMIM:161800)
- ACTB: Baraitser-Winter syndrome 1 (OMIM:243310, occasional); Baraitser-Winter cerebrofrontofacial syndrome (ORPHA:2995, very frequent)
- LOX: Familial thoracic aortic aneurysm and aortic dissection (ORPHA:91387, occasional)
- FOXF1 (forkhead box F1): alveolar capillary dysplasia with misalignment of pulmonary veins (OMIM:265380, 1/37)
- DIS3L2: Perlman syndrome (ORPHA:2849, very frequent)
- RNF113A: Trichothiodystrophy (ORPHA:33364, occasional)
- TGFBR1: Loeys-Dietz syndrome 1 (OMIM:609192, 19/39); Familial thoracic aortic aneurysm and aortic dissection (ORPHA:91387, occasional)
- RTTN: Microcephalic cortical malformations-short stature due to RTTN deficiency (ORPHA:468631, occasional)
- NR2F1: Bosch-Boonstra-Schaaf optic atrophy syndrome (OMIM:615722, 1/6)
- PRMT7: Short stature-brachydactyly-obesity-global developmental delay syndrome (ORPHA:464288, occasional); short stature-brachydactyly-obesity-global developmental delay syndrome (OMIM:617157)
- KLHL20: neurodevelopmental disorder with early-onset seizures, facial dysmorphism, and behavioral abnormalities (OMIM:621390, 1/1)
- SGSM3: autosomal recessive intellectual developmental disorder 84 (OMIM:620401, 1/13)
- SPEN: Radio-Tartaglia syndrome (OMIM:619312, 2/32)
- MSL2 (MSL complex subunit 2): Karayol-Borroto-Haghshenas neurodevelopmental syndrome (OMIM:620985, 4/25)
- MOGS: MOGS-congenital disorder of glycosylation (OMIM:606056, 1/1); MOGS-CDG (ORPHA:79330, frequent)
- COL1A1: Arthrochalasia Ehlers-Danlos syndrome (ORPHA:1899, frequent)
- C1GALT1C1: hemolytic uremic syndrome, atypical, 8, with rhizomelic short stature (OMIM:301110, 2/2)
- LMNA: dilated cardiomyopathy-hypergonadotropic hypogonadism syndrome (OMIM:212112); Hutchinson-Gilford progeria syndrome (ORPHA:740, frequent)
- TAF4 (TATA-box binding protein associated factor 4): intellectual developmental disorder, autosomal dominant 73 (OMIM:620450, 2/2)
- ESS2: velocardiofacial syndrome (OMIM:192430)
- DVL3: Autosomal dominant Robinow syndrome (ORPHA:3107, frequent)
- SMC3: Cornelia de Lange syndrome 3 (OMIM:610759, 2/3)
- NAA80: auroneurodental syndrome (OMIM:620830, 1/2)
- RYR1: Autosomal recessive centronuclear myopathy (ORPHA:169186, frequent)
- RNU4-2: neurodevelopmental disorder with hypotonia, brain anomalies, distinctive facies, and absent language (OMIM:620851, 6/49)
- MESD: osteogenesis imperfecta, type 20 (OMIM:618644, 2/5)
- AMER1: Osteopathia striata-cranial sclerosis syndrome (ORPHA:2780, occasional)
- MAMLD1: X-linked myotubular myopathy-abnormal genitalia syndrome (ORPHA:456328, occasional)
- CDC45: Ear-patella-short stature syndrome (ORPHA:2554, very frequent)
- SLC6A9: atypical glycine encephalopathy (OMIM:617301)
- MGAT2: MGAT2-congenital disorder of glycosylation (OMIM:212066)
- HNRNPK: Au-Kline syndrome (OMIM:616580, 1/2)
- TGFBR2: Loeys-Dietz syndrome 2 (OMIM:610168, 10/16); Familial thoracic aortic aneurysm and aortic dissection (ORPHA:91387, occasional)
- CDT1: Ear-patella-short stature syndrome (ORPHA:2554, very frequent)
- FRA10AC1: neurodevelopmental disorder with growth retardation, dysmorphic facies, and corpus callosum abnormalities (OMIM:620113, 1/5)
- TTN: Autosomal recessive centronuclear myopathy (ORPHA:169186, frequent)
- ADAMTS3: Hennekam syndrome (ORPHA:2136, occasional)
- CTNNB1: Osteopathia striata-cranial sclerosis syndrome (ORPHA:2780, occasional)
- SMC1A: developmental and epileptic encephalopathy, 85, with or without midline brain defects (OMIM:301044, 2/2)
- KDM2B: neurodevelopmental disorder with congenital cardiac defects and variable renal and ocular abnormalities (OMIM:621474, 3/9)
- COL3A1: polymicrogyria with or without vascular-type Ehlers-Danlos syndrome (OMIM:618343)
- KAT6B: Blepharophimosis-intellectual disability syndrome, SBBYS type (ORPHA:3047, very frequent)
- ARCN1: short stature, rhizomelic, with microcephaly, micrognathia, and developmental delay (OMIM:617164)
- RAB34: orofaciodigital syndrome 20 (OMIM:620718, 1/4)
- SLC3A1: Hypotonia-cystinuria syndrome (ORPHA:163690, frequent)
- INTU: orofaciodigital syndrome 17 (OMIM:617926, 1/1)
- IFT172 (intraflagellar transport 172): Bardet-Biedl syndrome (ORPHA:110, occasional)
- PLAGL1: Paternal uniparental disomy of chromosome 6 syndrome (ORPHA:96191, very frequent)
- MYCN: Megalencephaly-Polydactyly Syndrome (OMIM:620748, 1/1)
- EMC1: Global developmental delay-visual anomalies-progressive cerebellar atrophy-truncal hypotonia syndrome (ORPHA:480898, very frequent); cerebellar atrophy, visual impairment, and psychomotor retardation; (OMIM:616875, 4/7)
- SKI: Shprintzen-Goldberg syndrome (ORPHA:2462, very frequent)
- MYMK: Carey-Fineman-Ziter syndrome 1 (OMIM:254940, 8/8)
- MEG3 (maternally expressed 3): Kagami-Ogata syndrome due to paternal uniparental disomy of chromosome 14 (ORPHA:96334, frequent); Kagami-Ogata syndrome due to maternal 14q32.2 microdeletion (ORPHA:254528, occasional)
- BIN1: Autosomal recessive centronuclear myopathy (ORPHA:169186, frequent)
- LGI4 (leucine rich repeat LGI family member 4): arthrogryposis multiplex congenita 1, neurogenic, with myelin defect (OMIM:617468, 4/4)
- FRYL: Pan-Chung-Bellen syndrome (OMIM:621049, 1/14)
- SETD2: autosomal dominant intellectual developmental disorder 70 (OMIM:620157, 2/3)
- CEP152: Seckel syndrome 5 (OMIM:613823)
- DBR1: xerosis and growth failure with immune and pulmonary dysfunction syndrome (OMIM:620510, 1/4); Trichothiodystrophy (ORPHA:33364, occasional)
- DGCR2: velocardiofacial syndrome (OMIM:192430)
- EDN1: auriculocondylar syndrome 3 (OMIM:615706, 4/9)
- TGFB3: Rienhoff syndrome (OMIM:615582, 1/1); Familial thoracic aortic aneurysm and aortic dissection (ORPHA:91387, occasional)
- RSRC1: intellectual developmental disorder, autosomal recessive 70 (OMIM:618402, 5/5)
- CTBP1: hypotonia, ataxia, developmental delay, and tooth enamel defect syndrome (OMIM:617915, 1/4)
- IDH1: Metaphyseal chondromatosis with D-2-hydroxyglutaric aciduria (ORPHA:99646, occasional)
- CFAP418: Bardet-Biedl syndrome (ORPHA:110, occasional)
- BRCC3: Moyamoya angiopathy-short stature-facial dysmorphism-hypergonadotropic hypogonadism syndrome (ORPHA:280679, frequent)
- FANCB (FA complementation group B): VACTERL with hydrocephalus (ORPHA:3412, occasional)
- OTUD5 (OTU deubiquitinase 5): multiple congenital anomalies-neurodevelopmental syndrome, X-linked (OMIM:301056, 4/9)
- WDPCP (WD repeat containing planar cell polarity effector): Bardet-Biedl syndrome (ORPHA:110, occasional)
- ATP6V1A: autosomal recessive cutis laxa type 2D (OMIM:617403)
- SMAD2 (SMAD family member 2): Familial thoracic aortic aneurysm and aortic dissection (ORPHA:91387, occasional)
- KIF7: Hydrolethalus (ORPHA:2189, very frequent)
- DHCR24: Desmosterolosis (ORPHA:35107, very frequent)
- EMILIN1: arterial tortuosity-bone fragility syndrome (OMIM:620908, 1/6)
- SCAPER: Bardet-Biedl syndrome (ORPHA:110, occasional)
- ZC4H2: Wieacker-Wolff syndrome (OMIM:314580)
- RBBP8 (RB binding protein 8, endonuclease): Jawad syndrome (OMIM:251255)
- DHX9: intellectual developmental disorder, autosomal dominant 75 (OMIM:620988, 1/1)
- DYRK1A: DYRK1A-related intellectual disability syndrome due to 21q22.13q22.2 microdeletion (ORPHA:268261, occasional)
- BBS10 (Bardet-Biedl syndrome 10): Bardet-Biedl syndrome (ORPHA:110, occasional)
- HYLS1: Hydrolethalus (ORPHA:2189, very frequent)
- KPTN: macrocephaly-developmental delay syndrome (OMIM:615637, 2/2)
- PRKG1: Familial thoracic aortic aneurysm and aortic dissection (ORPHA:91387, occasional)
- FBN1 (fibrillin 1): progeroid and marfanoid aspect-lipodystrophy syndrome (OMIM:616914, 2/2); Shprintzen-Goldberg syndrome (ORPHA:2462, very frequent); Marfan syndrome (OMIM:154700); 1 more
- EYA1: BOR syndrome (ORPHA:107, occasional); branchiootic syndrome 1 (OMIM:602588)
- ITGA8: renal hypodysplasia/aplasia 1 (OMIM:191830)
- SMAD3 (SMAD family member 3): aneurysm-osteoarthritis syndrome (OMIM:613795, 6/29); Aneurysm-osteoarthritis syndrome (ORPHA:284984, occasional); Familial thoracic aortic aneurysm and aortic dissection (ORPHA:91387, occasional)
- CIROZ: visceral heterotaxy 14 (OMIM:621080, 1/1)
- MPLKIP: Trichothiodystrophy (ORPHA:33364, occasional); trichothiodystrophy 4, nonphotosensitive (OMIM:234050, occasional)
- MYH11: Familial thoracic aortic aneurysm and aortic dissection (ORPHA:91387, occasional)
- PSMD12: Stankiewicz-Isidor syndrome (OMIM:617516, 2/4)
- TRIM32: Bardet-Biedl syndrome (ORPHA:110, occasional)
- RPS19: Diamond-Blackfan anemia 1 (OMIM:105650)
- LZTFL1: Bardet-Biedl syndrome (ORPHA:110, occasional)
- EZH2: Weaver syndrome (OMIM:277590, 3/3); Weaver syndrome (ORPHA:3447, very frequent)
- SETBP1: Schinzel-Giedion syndrome (ORPHA:798, occasional)
- FASTKD5: (OMIM:621431, 1/1)
- MAGEL2 (MAGE family member L2): Schaaf-Yang syndrome (OMIM:615547)
- GABRA3: epilepsy, X-linked 2, with or without impaired intellectual development and dysmorphic features (OMIM:301091, 2/15)
- HBA2: Alpha-thalassemia-intellectual disability syndrome linked to chromosome 16 (ORPHA:98791, frequent)
- POLR1B: Treacher-Collins syndrome (ORPHA:861, very frequent)
- HSD17B4: d-bifunctional protein deficiency (OMIM:261515, 52/77)
- RARB: microphthalmia, syndromic 12 (OMIM:615524)
- SNRPN: Prader-Willi syndrome due to translocation (ORPHA:177907, occasional)
- WNK3: Prieto syndrome (OMIM:309610)
- WDR83OS: neurodevelopmental disorder with variable familial hypercholanemia (OMIM:621016, 1/14)
- DOT1L (DOT1 like histone lysine methyltransferase): Nil-Deshwar neurodevelopmental syndrome (OMIM:621265, 1/9)
- ASXL2: Shashi-Pena syndrome (OMIM:617190)
- REL: 2p15p16.1 microdeletion syndrome (ORPHA:261349, frequent)
- TBCB: neurodevelopmental disorder with behavioral abnormalities and childhood-onset spastic paraplegia (OMIM:621382, 1/8)
- FOXP1: FOXP1 Syndrome (ORPHA:391372, occasional); intellectual disability-severe speech delay-mild dysmorphism syndrome (OMIM:613670, 1/3)
- ALG11: ALG11-CDG (ORPHA:280071, occasional)
- COL1A2: Arthrochalasia Ehlers-Danlos syndrome (ORPHA:1899, frequent)
- ATXN7L3: Harel-Tora neurodevelopmental syndrome (OMIM:621377, 1/9)
- CNTNAP1: congenital hypomyelinating neuropathy 3 (OMIM:618186, 1/3)
- POLR1D (RNA polymerase I and III subunit D): Treacher-Collins syndrome (ORPHA:861, very frequent); Treacher Collins syndrome 2 (OMIM:613717, 1/4)
- BBS2: Bardet-Biedl syndrome (ORPHA:110, occasional)
- POGZ: intellectual disability-microcephaly-strabismus-behavioral abnormalities syndrome (OMIM:616364, 4/12)
- CTU2: microcephaly, facial dysmorphism, renal agenesis, and ambiguous genitalia syndrome (OMIM:618142, 1/3)
- SIM1: 6q16 microdeletion syndrome (ORPHA:171829, occasional)

Genes in whose patients this phenotype was looked for and not seen (3):
- DONSON : Meier-Gorlin syndrome 10 (OMIM:621528, 0/1)
- NFIX : Malan overgrowth syndrome (OMIM:614753, 0/2)
- SETD2 : Rabin-Pappas syndrome (OMIM:620155, 0/12)

Further genes annotated to more specific terms (58):
- PRORP (protein only RNase P catalytic subunit)
- CTNND2 (catenin delta 2)
- TELO2 (telomere maintenance 2)
- KAT6A (lysine acetyltransferase 6A)
- ALG13 (ALG13 UDP-N-acetylglucosaminyltransferase subunit)
- SELENON (selenoprotein N)
- ESAM (endothelial cell adhesion molecule)
- RPL10 (ribosomal protein L10)
- AMOTL1 (angiomotin like 1)
- YARS1 (tyrosyl-tRNA synthetase 1)
- DSE (dermatan sulfate epimerase)
- FBXL3 (F-box and leucine rich repeat protein 3)
- GLI3 (GLI family zinc finger 3)
- B3GAT3 (beta-1,3-glucuronyltransferase 3)
- MYH7 (myosin heavy chain 7)
- CRIPT (CXXC repeat containing interactor of PDZ3 domain)
- SLC35A3 (solute carrier family 35 member A3)
- RELN (reelin)
- CANT1 (calcium activated nucleotidase 1)
- SEC24D (SEC24 homolog D, COPII component)
- KATNB1 (katanin regulatory subunit B1)
- NAA10 (N-alpha-acetyltransferase 10, NatA catalytic subunit)
- TASP1 (taspase 1)
- GAD1 (glutamate decarboxylase 1)
- TUBA1A (tubulin alpha 1a)
- SIN3A (SIN3 transcription regulator family member A)
- IFT140 (intraflagellar transport 140)
- OFD1 (OFD1 centriole and centriolar satellite protein)
- SCO2 (synthesis of cytochrome C oxidase 2)
- CHST14 (carbohydrate sulfotransferase 14)
- OCLN (occludin)
- CHST3 (carbohydrate sulfotransferase 3)
- CTCF (CCCTC-binding factor)
- INTS1 (integrator complex subunit 1)
- NDE1 (nudE neurodevelopment protein 1)
- CSGALNACT1 (chondroitin sulfate N-acetylgalactosaminyltransferase 1)
- KCNK9 (potassium two pore domain channel subfamily K member 9)
- COL2A1 (collagen type II alpha 1 chain)
- TAF1 (TATA-box binding protein associated factor 1)
- EBP (EBP cholestenol delta-isomerase)
- SLC10A7 (solute carrier family 10 member 7)
- ATP6V0A2 (ATPase H+ transporting V0 subunit a2)
- CREB3L1 (cAMP responsive element binding protein 3 like 1)
- PRDM13 (PR/SET domain 13)
- CEP120 (centrosomal protein 120)
- RBSN (rabenosyn, RAB effector)
- C2CD3 (C2 domain containing 3 centriole elongation regulator)
- PAX1 (paired box 1)
- EIF4A3 (eukaryotic translation initiation factor 4A3)
- CEP55 (centrosomal protein 55)
- PIGN (phosphatidylinositol glycan anchor biosynthesis class N)
- SEMA5A (semaphorin 5A)
- BANF1 (barrier to autointegration nuclear assembly factor 1)
- NSMCE2 (NSE2 SUMO ligase component of SMC5/6 complex)
- NEDD4L (NEDD4 like E3 ubiquitin protein ligase)
- DONSON (DNA replication fork stabilization factor DONSON)
- DHCR7 (7-dehydrocholesterol reductase)
- TRIP4 (thyroid hormone receptor interactor 4)

Phenotype: Retrognathia
An abnormality in which the mandible is mislocalised posteriorly.
Identifier: HP:0000278
Synonyms: Lower jaw retrognathia; Lower jaw retrusion; Mandibular retrognathia; Mandibular retrusion; Receding chin; Receding lower jaw
Parent terms: is a Abnormal mandible morphology
Child terms with annotated genes: Microretrognathia (80)
